Organism: Schizosaccharomyces pombe
Source: PomBase single-locus phenotype annotations

Genes whose perturbation gives this phenotype (1):
- rpc11 (DNA-directed RNA polymerase III core subunit Rpc11): rpc11-D90G (amino_acid_mutation, Not assayed or wild type, reporter gene assay) PMID:15632064; rpc11-D90G,R107C (amino_acid_mutation, Not assayed or wild type, reporter gene assay) PMID:15632064

Phenotype: increased tRNA binding
A molecular function phenotype in which an interaction between a protein and a transfer RNA (tRNA) is increased. One of the relevant gene products may be encoded by the mutated gene, or both the RNA and protein may be encoded by genes other than the mutated one.
Identifier: FYPO:0007325
Synonyms: increased protein-transfer RNA interaction; increased protein-tRNA interaction; increased transfer RNA binding
Parent terms: is a increased protein-RNA interaction
